# anterior ischemic optic neuropathy

Organism: Drosophila melanogaster
Source: Alliance of Genome Resources disease annotations
Evidence codes: IEA electronic annotation

Ischemic injury to the OPTIC NERVE which usually affects the OPTIC DISK (optic neuropathy, anterior ischemic) and less frequently the retrobulbar portion of the nerve (optic neuropathy, posterior ischemic). The injury results from occlusion of arterial blood supply which may result from TEMPORAL ARTERITIS; ATHEROSCLEROSIS; COLLAGEN DISEASES; EMBOLISM; DIABETES MELLITUS; and other conditions. The disease primarily occurs in the sixth decade or later and presents with the sudden onset of painless and usually severe monocular visual loss. Anterior ischemic optic neuropathy also features optic disk edema with microhemorrhages. The optic disk appears normal in posterior ischemic optic neuropathy. (Glaser, Neuro-Ophthalmology, 2nd ed, p135)

Associated genes (3):
- mt:ND1 (mitochondrial NADH-ubiquinone oxidoreductase chain 1): implicated via orthology, IEA based on MT-ND1 (Hsa)
- Atg6 (Autophagy-related 6): marker via orthology, IEA based on Becn1 (Rno)
- Nos (Nitric oxide synthase): implicated via orthology, IEA based on NOS3 (Hsa)

Further genes annotated to more specific terms (8):
CG7560, Ance, Acer, mys, Ance-3, Ance-4, Ance-5, Ance-2

Identifier: DOID:12010
Synonyms: ischemic optic neuropathies; ischemic optic neuropathy; optic nerve ischemia; posterior ischemic optic neuropathy
Parent terms: is a vascular disease; is a optic nerve disease
Child terms with annotated genes: non-arteritic anterior ischemic optic neuropathy (8)
